Organism: Rattus norvegicus
Source: miEAA, GO Annotations indirect mature

microRNAs (3):
rno-miR-1-3p, rno-miR-206-3p, rno-miR-320-3p

microRNA set: interstitial matrix (GO:0005614)
